# persistent right 6th pharyngeal arch artery

Organism: Mus musculus
Source: Mouse Genome Informatics, Mammalian Phenotype annotations of single-gene genotypes

failure of right 6th pharyngeal arch artery regression

Genes whose perturbation gives this phenotype (9):
- Ece1 (endothelin converting enzyme 1): Ece1<tm1Reh>/Ece1<tm1Reh> PMID:9649553
- Traf6 (TNF receptor-associated factor 6): Traf6<tm2a(EUCOMM)Wtsi>/Traf6<tm2a(EUCOMM)Wtsi>
- Prrc2b (proline-rich coiled-coil 2B): Prrc2b<tm1a(EUCOMM)Wtsi>/Prrc2b<tm1a(EUCOMM)Wtsi>
- Sh3pxd2a (SH3 and PX domains 2A): Sh3pxd2a<tm1b(EUCOMM)Wtsi>/Sh3pxd2a<tm1b(EUCOMM)Wtsi>
- Ednra (endothelin receptor type A): Ednra<tm1Ywa>/Ednra<tm1Ywa> PMID:9649553
- Tbx2 (T-box 2): Tbx2<tm1Pa>/Tbx2<tm1Pa> PMID:15459098
- B9d2 (B9 protein domain 2): B9d2<tm1a(EUCOMM)Wtsi>/B9d2<tm1a(EUCOMM)Wtsi>
- Smg9 (SMG9 nonsense mediated mRNA decay factor): Smg9<tm1b(EUCOMM)Wtsi>/Smg9<tm1b(EUCOMM)Wtsi>
- Rpgrip1l (Rpgrip1-like): Rpgrip1l<tm1a(EUCOMM)Wtsi>/Rpgrip1l<tm1a(EUCOMM)Wtsi>

Identifier: MP:0013917
Synonyms: persistent right 6th PAA; persistent right sixth branchial arch artery
Parent terms: is a abnormal sixth pharyngeal arch artery morphology
